# decreased feces bile salt level

Organism: Mus musculus
Source: Mouse Genome Informatics, Mammalian Phenotype annotations of single-gene genotypes

reduced amount of bile acids found in the feces

Genes whose perturbation gives this phenotype (3):
- Abcb4 (ATP-binding cassette, sub-family B member 4): Abcb4<tm1Bor>/Abcb4<tm1Bor> PMID:21292027
- Cyp27a1 (cytochrome P450, family 27, subfamily a, polypeptide 1): Cyp27a1<tm1Elt>/Cyp27a1<tm1Elt> PMID:11001949
- Cyp2c70 (cytochrome P450, family 2, subfamily c, polypeptide 70): Cyp2c70<em1Utr>/Cyp2c70<em1Utr> PMID:31645370

Identifier: MP:0014479
Synonyms: decreased feces bile salt content; reduced faeces bile salt amount
Parent terms: is a decreased bile salt level; is a abnormal feces bile salt level
